response to dehydroepiandrosterone (GO:1903494)
Rattus norvegicus, miEAA, GO Annotations indirect mature

microRNAs (1):
rno-miR-181a-5p
